Organism: Homo sapiens
Source: Enrichr library Rummagene kinases
Set type: gene sets mined from supplementary tables of open-access papers
Resource: https://rummagene.com/

Genes (65):
- ABCC1 (ATP binding cassette subfamily C member 1 (ABCC1 blood group))
- ABCG2 (ATP binding cassette subfamily G member 2 (JR blood group))
- ADA (adenosine deaminase)
- ADORA1 (adenosine A1 receptor)
- ADORA2A (adenosine A2a receptor)
- AKR1A1 (aldo-keto reductase family 1 member A1)
- AKR1B1 (aldo-keto reductase family 1 member B)
- AKT1 (AKT serine/threonine kinase 1)
- ALOX12 (arachidonate 12-lipoxygenase, 12S type)
- ALOX15 (arachidonate 15-lipoxygenase)
- AMY1A (amylase alpha 1A)
- AMY1B (amylase alpha 1B)
- AMY1C (amylase alpha 1C)
- AMY2A (amylase alpha 2A)
- AMY2B (amylase alpha 2B)
- APP (amyloid beta precursor protein)
- BACE1 (beta-secretase 1)
- CA1 (carbonic anhydrase 1)
- CA2 (carbonic anhydrase 2)
- CA3 (carbonic anhydrase 3)
- CA4 (carbonic anhydrase 4)
- CD38 (CD38 molecule)
- CDK2 (cyclin dependent kinase 2)
- CFTR (CF transmembrane conductance regulator)
- CRYZ (crystallin zeta)
- CXCR1 (C-X-C motif chemokine receptor 1)
- CYP1A2 (cytochrome P450 family 1 subfamily A member 2)
- CYP2C18 (cytochrome P450 family 2 subfamily C member 18)
- CYP2C19 (cytochrome P450 family 2 subfamily C member 19)
- CYP2C9 (cytochrome P450 family 2 subfamily C member 9)
- DAPK1 (death associated protein kinase 1)
- DPP4 (dipeptidyl peptidase 4)
- ESR1 (estrogen receptor 1)
- ESRRA (estrogen related receptor alpha)
- F2 (coagulation factor II, thrombin)
- FLT3 (fms related receptor tyrosine kinase 3)
- FTO (FTO alpha-ketoglutarate dependent dioxygenase)
- GLO1 (glyoxalase I)
- GSK3B (glycogen synthase kinase 3 beta)
- HSPA5 (heat shock protein family A (Hsp70) member 5)
- IGF1R (insulin like growth factor 1 receptor)
- INSR (insulin receptor)
- KDR (kinase insert domain receptor)
- LCK (LCK proto-oncogene, Src family tyrosine kinase)
- MAOA (monoamine oxidase A)
- MAPK14 (mitogen-activated protein kinase 14)
- MAPT (microtubule associated protein tau)
- MMP14 (matrix metallopeptidase 14)
- MMP2 (matrix metallopeptidase 2)
- MMP3 (matrix metallopeptidase 3)
- MMP9 (matrix metallopeptidase 9)
- MPO (myeloperoxidase)
- NOX4 (NADPH oxidase 4)
- PARP1 (poly(ADP-ribose) polymerase 1)
- PIK3CA (phosphatidylinositol-4,5-bisphosphate 3-kinase catalytic subunit alpha)
- PIK3CB (phosphatidylinositol-4,5-bisphosphate 3-kinase catalytic subunit beta)
- PIK3CG (phosphatidylinositol-4,5-bisphosphate 3-kinase catalytic subunit gamma)
- PIK3R1 (phosphoinositide-3-kinase regulatory subunit 1)
- PIM1 (Pim-1 proto-oncogene, serine/threonine kinase)
- PLA2G1B (phospholipase A2 group IB)
- PTGS1 (prostaglandin-endoperoxide synthase 1)
- PTGS2 (prostaglandin-endoperoxide synthase 2)
- SLC6A2 (solute carrier family 6 member 2)
- STAT1 (signal transducer and activator of transcription 1)
- SYK (spleen associated tyrosine kinase)

Set: PMC7672844-13020 2020 401 MOESM2 ESM.xls-63 TARGETS-EGFR EGFR
Study: PMC7672844
